Gene list: ureteric bud development
Species: Homo sapiens
Database: Harmonizome dataset GO Biological Process Annotations 2025
Description: The process whose specific outcome is the progression of the ureteric bud over time, from its formation to the mature structure. (Gene Ontology, GO_0001657)
Link: http://amigo.geneontology.org/amigo/term/GO:0001657
Set type: biological process
Association: gene-biological process associations from curated gene annotations
Measurement: association by literature curation

Genes (19):
- BMP2 (bone morphogenetic protein 2)
- BMP4 (bone morphogenetic protein 4)
- BMP7 (bone morphogenetic protein 7)
- CER1 (cerberus 1, DAN family BMP antagonist)
- FGFR2 (fibroblast growth factor receptor 2)
- FOXC1 (forkhead box C1)
- FOXJ1 (forkhead box J1)
- GPC3 (glypican 3)
- LHX1 (LIM homeobox 1)
- NPNT (nephronectin)
- OSR1 (odd-skipped related transcription factor 1)
- PRKD2 (protein kinase D2)
- ROBO2 (roundabout guidance receptor 2)
- SALL1 (spalt like transcription factor 1)
- SIX1 (SIX homeobox 1)
- SLIT2 (slit guidance ligand 2)
- TCF21 (transcription factor 21)
- WNT11 (Wnt family member 11)
- WT1 (WT1 transcription factor)
